GO term: postsynaptic membrane
Species: Caenorhabditis elegans
Database: Gene Ontology annotations
Description: A specialized area of membrane facing the presynaptic membrane on the tip of the nerve ending and separated from it by a minute cleft (the synaptic cleft). Neurotransmitters cross the synaptic cleft and transmit the signal to the postsynaptic membrane.
Identifier: GO:0045211
Synonyms: post-synaptic membrane
Parent terms: is a synaptic membrane; part of postsynapse
Child terms with annotated genes: postsynaptic specialization membrane (13)
Aspect: cellular component
Evidence codes: EXP inferred from experiment; IBA biological aspect of ancestor; IC inferred by curator; IDA direct assay; IEA electronic annotation; IMP mutant phenotype; ISS sequence or structural similarity; NAS non-traceable author statement

Genes annotated directly (17):
- acr-8 (AcetylCholine Receptor): is active in, IBA | located in, IEA
- lev-1 (Acetylcholine receptor subunit beta-type lev-1): is active in, IBA | located in, EXP PMID:15990870; IDA PMID:16466809; IEA
- snf-6 (Sodium-dependent acetylcholine transporter): located in, NAS PMID:15318222; IEA
- unc-122 (Olfactomedin-like domain-containing protein): located in, IDA (part of neuromuscular junction) PMID:14999070
- dop-4 (Dopamine receptor 4): located in, IC PMID:16001968
- unc-29 (Acetylcholine receptor subunit beta-type unc-29): is active in, IBA | located in, EXP PMID:15990870; IDA PMID:16466809; IEA
- unc-38 (Acetylcholine receptor subunit alpha-type unc-38): is active in, IBA | located in, EXP PMID:15990870; IDA PMID:16466809; IEA
- glr-1 (Glutamate receptor 1): located in, IDA (part of ventral cord neuron; part of interneuron) PMID:12123612; IMP (part of command interneuron) PMID:22213799; IDA PMID:9753322; IEA
- dop-3 (Dopamine receptor 3): located in, IC PMID:16001968
- gar-1 (G-protein coupled receptors family 1 profile domain-containing protein;putative muscarinic acetylcholine receptor gar-1): located in, IDA PMID:11032868
- acr-6 (AcetylCholine Receptor): is active in, IBA | located in, IEA
- acr-2 (Acetylcholine receptor subunit beta-type acr-2): is active in, IBA | located in, IEA; ISS
- lev-8 (AcetylCholine Receptor): is active in, IBA | located in, IEA
- shn-1 (Protein shank): colocalizes with, IBA
- eat-2 (Neuronal acetylcholine receptor subunit eat-2): located in, EXP PMID:15020415; IEA
- acr-3 (Acetylcholine receptor subunit beta-type acr-3): is active in, IBA | located in, IEA; ISS
- unc-63 (Acetylcholine receptor subunit alpha-type unc-63): is active in, IBA | located in, IDA PMID:17629760; IEA; ISS

Genes annotated directly: located in, IEA (23):
acr-10 acr-11 acr-14 acr-15 acr-16 acr-19 acr-21 acr-24 acr-25 acr-5 acr-7 acr-9 deg-3 gab-1 glr-2 glr-4 glr-6 lgc-36 lgc-38 lgc-4 lgc-50 sol-1 VM106R.1

Genes annotated directly: is active in, IBA (10):
- shw-1 (BTB domain-containing protein)
- lin-46 (MoeA N-terminal and linker domain-containing protein)
- lgc-20 (Neurotransmitter-gated ion-channel ligand-binding domain-containing protein)
- lgc-22 (ShKT domain-containing protein)
- moc-1 (MoaB/Mog domain-containing protein)
- lgc-21 (Neurotransmitter-gated ion-channel ligand-binding domain-containing protein)
- shw-3 (BTB domain-containing protein)
- lgc-27 (Neurotransmitter-gated ion-channel ligand-binding domain-containing protein)
- egl-36 (Potassium voltage-gated channel protein egl-36)
- slo-1 (BK channel;Calcium-activated potassium channel slo-1)

Genes annotated directly: located in, ISS; IEA (5):
- asic-1 (Degenerin-like protein asic-1)
- glc-1 (Glutamate-gated chloride channel alpha)
- glc-2 (Glutamate-gated chloride channel subunit beta)
- glr-3 (Glutamate receptor ionotropic, kainate glr-3)
- lgc-57 (Glycine receptor subunit beta-type 4)

Further genes annotated to more specific terms (8):
- nmr-2 (Ionotropic glutamate receptor C-terminal domain-containing protein;PBPe domain-containing protein)
- casy-1 (Calsyntenin C-terminal domain-containing protein;Secreted calsyntenin-1)
- dlg-1 (Disks large homolog 1)
- glr-5 (GLutamate Receptor family (AMPA))
- mgl-2 (G-protein coupled receptors family 3 profile domain-containing protein)
- stg-1 (STarGazin (mammalian calcium channel) homolog)
- lin-7 (Protein lin-7 homolog)
- F35H10.10 (G-protein coupled receptors family 3 profile domain-containing protein)
